uridylate kinase activity (GO:0009041)
Homo sapiens, miEAA, GO Annotations indirect mature

microRNAs (4):
- hsa-miR-7-5p
- hsa-miR-34a-5p
- hsa-miR-192-5p
- hsa-miR-183-5p
